Cell type: Ciliated cells, Lung
Species: Mus musculus
Database: singleCellBase
Papers: Single-cell RNA sequencing profiling of the effects of aging on alveolar stem cells | IL-33-ST2 axis regulates myeloid cell differentiation and activation enabling effective club cell regeneration
Tissue: Lung

Markers, PMID 31321669 (1):
- Foxj1 (forkhead box J1)

Markers, PMID 32963227 (1):
- Foxj1 (forkhead box J1)
